Aplasia/Hypoplasia of the radius
Homo sapiens, Enrichr library DisGeNET

Set type: genes associated with a disease
Resource: https://www.disgenet.org

Genes (36):
- FANCG (FA complementation group G)
- TGFB1 (transforming growth factor beta 1)
- FANCM (FA complementation group M)
- SF3B4 (splicing factor 3b subunit 4)
- ZBTB16 (zinc finger and BTB domain containing 16)
- MYH3 (myosin heavy chain 3)
- PALB2 (partner and localizer of BRCA2)
- FANCC (FA complementation group C)
- FGFR1 (fibroblast growth factor receptor 1)
- TNNT3 (troponin T3, fast skeletal type)
- MMP13 (matrix metallopeptidase 13)
- RFWD3 (ring finger and WD repeat domain 3)
- ERCC4 (ERCC excision repair 4, endonuclease catalytic subunit)
- PITX1 (paired like homeodomain 1)
- FANCE (FA complementation group E)
- MMP9 (matrix metallopeptidase 9)
- BRCA2 (BRCA2 DNA repair associated)
- FANCL (FA complementation group L)
- FANCA (FA complementation group A)
- SLX4 (SLX4 structure-specific endonuclease subunit)
- FANCI (FA complementation group I)
- RAD51 (RAD51 recombinase)
- XRCC2 (X-ray repair cross complementing 2)
- UBE2T (ubiquitin conjugating enzyme E2 T)
- TPM2 (tropomyosin 2)
- FANCF (FA complementation group F)
- NALCN (sodium leak channel, non-selective)
- BRIP1 (BRCA1 interacting DNA helicase 1)
- RAD51C (RAD51 paralog C)
- TBX5 (T-box transcription factor 5)
- FANCD2 (FA complementation group D2)
- HOXD13 (homeobox D13)
- TNNI2 (troponin I2, fast skeletal type)
- FANCB (FA complementation group B)
- RECQL4 (RecQ like helicase 4)
- MAD2L2 (mitotic arrest deficient 2 like 2)
